# JURKAT HAEMATOPOIETIC AND LYMPHOID TISSUE

Organism: Homo sapiens
Source: Enrichr library Cancer Cell Line Encyclopedia
Set type: genes highly expressed in a cancer cell line relative to other lines
Resource: https://portals.broadinstitute.org/ccle/home

Genes (231):
SEPTIN1 ABHD17B ACAP1 ACVR2B ADAMTS17 ADAMTS19 AEBP1 ALDH1A2 ANKRD7 AP5B1 ARIH2OS ARPP21 ASGR1 ATP6AP1L ATRNL1 B3GALNT2 BCL11B C14orf39 C9 CAMK4 CARF CASC15 CASP2 CBX3P2 CCDC171
CCDC7 CD1A CD1B CD1C CD1D CD1E CD2 CD247 CD3D CD3E CD3G CD5 CD69 CDK5RAP3 CEBPE CEP57L1 CEPT1 CHD1 CHI3L2 CHRNA3 CIAO3 CNOT6L CSRNP2 CTSG CXorf65
CYP2E1 DCP2 DDX25 DICER1-AS1 DNTT DOCK3 EPHX2 FA2H FAM184A FAM53B FAM76A FLJ37201 FLJ38379 FLJ40852 FOXD2-AS1 FYB1 GAS2 GCNT4 GDF9 GFRA1 GID4 GIMAP4 GIMAP7 GLB1L3 GPR174
GRAP2 GRK3 GTF3C5 GUCY2D HAR1A HDAC4 HESX1 HHIP HIPK1 IKZF2 ITK ITM2A JAKMIP1 KCNA3 KCTD19 KDM4D KIRREL2 KLHDC1 LAMB2P1 LCK LCT LEF1 LIG4 LINC00528 LINC01550
LINC02693 LOC100128288 LOC100129858 LOC100130503 LOC100132356 LOC100287598 LOC100289187 LOC100329135 LOC100505491 LOC100505725 LOC100505832 LOC100505878 LOC100506405 LOC100506776 LOC100506802 LOC100507111 LOC100507266 LOC100507322 LOC100507600 LOC100630918 LOC147670 LOC221442 LOC283481 LOC284440 LOC390940
LOC641518 LOC646576 LOC728606 LOC728723 LOC729296 LOC79015 LRRC36 LYRM9 MCF2L2 MED12L MELTF-AS1 MGC16142 MOCS1 MPPED2 MSL2 MTA2 MXD3 MYO7B NEDD1 NKX3-1 NPHS1 NT5M NUDT9P1 OGN OVGP1
PARP16 PEX5 PGGHG PITPNM2 PLCL1 POLG POU6F1 PPM1M PREX2 PTAR1 PTP4A2 PURG PVRIG RAD9B RAG1 RAG2 RASGRP1 RDM1 RORB RRN3P3 RUNX1 S1PR3 SCAI SH2D1A SH3GL2
SIRPG SIX6 SLA SLA2 SLC30A4 SLIT1 SOCS7 SPACA9 SPICE1 SPINK2 SPNS3 SUGT1P3 SYCE2 TAL1 TCERG1 TCF12 TCF7 TFDP2 THAP2 THEMIS TIGD4 TM6SF1 TMEM8B TMIGD2 TNFSF8
TNRC6C TOX TRAC TRAF3IP2-AS1 TRAV13-2 TRAV16 TRAV17 TRAV8-6 TRBC2 TRIM66 TSHR TSLP TSPAN7 TUBAL3 UBASH3A ULBP1 USP20 USP44 USP7 WDR33 WDR76 YPEL1 ZAP70 ZC3H12B ZFAND4
ZNF101 ZNF22-AS1 ZNF236 ZNF391 ZNF548 ZNF555
